# ML008 Analog

Organism: Homo sapiens
Source: Probes & Drugs

Targets (8):
- ALDH1A1 (aldehyde dehydrogenase 1 family member A1): biochemical pActivity 4.55
- CYP1A2 (cytochrome P450 family 1 subfamily A member 2): biochemical pActivity 4.7
- GAA (alpha glucosidase): biochemical pActivity 4.45
- GLA (galactosidase alpha): biochemical pActivity 5.1
- HPGD (15-hydroxyprostaglandin dehydrogenase): biochemical pActivity 4.5
- HSD17B10 (hydroxysteroid 17-beta dehydrogenase 10): biochemical pActivity 4.5
- KDM4E (lysine demethylase 4E): biochemical pActivity 4.55
- SMN1 (survival of motor neuron 1, telomeric): biochemical pActivity 5.35
